GO term: purine nucleotide biosynthetic process
Species: Homo sapiens
Database: Gene Ontology annotations
Description: The chemical reactions and pathways resulting in the formation of a purine nucleotide, a compound consisting of nucleoside (a purine base linked to a deoxyribose or ribose sugar) esterified with a phosphate group at either the 3' or 5'-hydroxyl group of the sugar.
Identifier: GO:0006164
Synonyms: purine nucleotide anabolism; purine nucleotide biosynthesis; purine nucleotide formation; purine nucleotide synthesis
Parent terms: is a purine nucleotide metabolic process; is a nucleotide biosynthetic process; is a purine-containing compound biosynthetic process
Child terms with annotated genes: NADP+ biosynthetic process (4); purine ribonucleotide biosynthetic process (141); purine deoxyribonucleotide biosynthetic process (6); NAD+ biosynthetic process (18); purine nucleotide salvage (20)
Aspect: biological process
Evidence codes: IBA biological aspect of ancestor; IC inferred by curator; IDA direct assay; IEA electronic annotation; IMP mutant phenotype; ISS sequence or structural similarity; TAS traceable author statement

Genes annotated directly (7):
- PRPS2 (phosphoribosyl pyrophosphate synthetase 2): involved in, IDA PMID:40295500; IBA
- PPAT (phosphoribosyl pyrophosphate amidotransferase): involved in, TAS PMID:8106516; IBA
- SLC4A7 (solute carrier family 4 member 7): involved in, IMP PMID:35772404
- PRPS1 (phosphoribosyl pyrophosphate synthetase 1): involved in, IMP PMID:12847698; ISS; IBA
- HPRT1 (hypoxanthine phosphoribosyltransferase 1): involved in, IMP PMID:9824441
- MTHFD1 (methylenetetrahydrofolate dehydrogenase, cyclohydrolase and formyltetrahydrofolate synthetase 1): acts upstream of, IMP PMID:18767138 | involved in, ISS; IEA
- ADSL (adenylosuccinate lyase): involved in, IC PMID:10888601

Genes annotated directly: involved in, IBA (5):
- GART (phosphoribosylglycinamide formyltransferase, phosphoribosylglycinamide synthetase, phosphoribosylaminoimidazole synthetase)
- PFAS (phosphoribosylformylglycinamidine synthase)
- PRPS1L1 (phosphoribosyl pyrophosphate synthetase 1 like 1)
- PRPSAP1 (phosphoribosyl pyrophosphate synthetase associated protein 1)
- PRPSAP2 (phosphoribosyl pyrophosphate synthetase associated protein 2)

Genes annotated directly: involved in, IEA (7):
ADSS1, ADSS2, ATIC, GMPS, IMPDH1, IMPDH2, PAICS

Further genes annotated to more specific terms (152):
NPPB, NDUFS4, ATP5F1A, NMRK2, GUCY1B1, ATP5F1D, IDH2, NDUFC1, MT-ND6, ADCY1, NDUFB6, GUCY2C, ADCY8, NDUFA12, NDUFS1, ADCYAP1R1, GUCY1A2, NTSR1, NADK, NDUFA9, NME3, GUCY2F, NPPC, TGFB1, NDUFS5,
AK5, LDHC, NDUFA8, ATP5MK, DGUOK, COX11, AK4, NPR1, ADCY4, NDUFA3, AMPD3, STOML2, NDUFAB1, MT-ATP6, KYNU, NME5, PAPSS1, NDUFA2, NDUFB10, MT-ND4L, NME1, NMNAT1, NME7, MIMS2, SLC25A13,
MT-ND1, NDUFB2, ADCY9, NME2, ATP5ME, NMNAT3, NADSYN1, ATP5MF, ATP5MGL, MT-ND2, ASPDH, ATP5F1E, NAPRT, PRKAG2, MT-ND4, NMRK1, PNP, DCK, NDUFA5, ADCY3, NMNAT2, AK2, GUK1, NPPA, AMPD2,
NDUFS3, NDUFV3, NME9, NDUFB7, CARTPT, ADCY2, NDUFA6, ATP5F1EP2, AK4P3, QPRT, NDUFA1, ADCY5, SDHC, NDUFV1, ADK, ADCY6, AK1, ATP5MG, ATP5PF, SDHB, NDUFB4, MT-ND3, ADCY10, NUDT2, MT-ATP8,
ATP5PB, NDUFS8, AK3, NDUFB11, HAAO, MT-ND5, NDUFS6, NDUFS2, NAMPT, ATP5PD, ALDOA, IDO2, ATP5PO, APRT, ATP5MJ, SDHA, ATP5MC1, ADA, ADCY7, GUCY1A1, GUCY1B2, ATP5F1B, NDUFB1, NDUFA10, NDUFC2,
SLC22A13, NME4, ATP6V0C, NDUFS7, AFMID, GUCY2D, NDUFB8, IDO1, VPS9D1, NDUFA11, AMPD1, ATP5F1C, PAPSS2, NPR2, NME6, ATP5MC3, TK2, NDUFA7, NDUFB3, NDUFV2, KMO, EDNRB, ATP5MC2, NDUFA13, SDHD,
NDUFB5, NDUFB9
